Phenotype: small acromion
Species: Mus musculus
Database: Mouse Genome Informatics, Mammalian Phenotype annotations of single-gene genotypes
Description: reduced size of the outer end of the spine of the scapula that protects the glenoid cavity, forms the outer angle of the shoulder, and articulates with the clavicle
Identifier: MP:0030833
Synonyms: decreased acromion size; reduced acromion size; small acromial process; small acromion process
Parent terms: is a abnormal acromion morphology
Child terms with annotated genes: acromion hypoplasia (1)

Genes whose perturbation gives this phenotype (2):
- Pax1 (paired box 1): Pax1<un>/Pax1<un> PMID:24538930
- Tbx15 (T-box 15): Tbx15<de>/Tbx15<de> PMID:13654621; Tbx15<tm1Akis>/Tbx15<tm1Akis> PMID:15652702; Tbx15<de-H>/Tbx15<de-H> PMID:15728667

Further genes annotated to more specific terms (1):
- Pdgfra (platelet derived growth factor receptor, alpha polypeptide)
